# Carcinoma Hepatocellular

Organism: Homo sapiens
Source: miEAA, miRWalk Diseases mature

microRNAs (67):
hsa-let-7a-5p hsa-let-7b-5p hsa-let-7c-5p hsa-let-7g-5p hsa-miR-1-3p hsa-miR-101-3p hsa-miR-106b-5p hsa-miR-122-5p hsa-miR-124-3p hsa-miR-125a-5p hsa-miR-125b-5p hsa-miR-130a-3p hsa-miR-138-5p hsa-miR-140-5p hsa-miR-143-3p hsa-miR-144-3p hsa-miR-145-5p hsa-miR-151a-5p hsa-miR-152-3p hsa-miR-16-5p hsa-miR-181a-5p hsa-miR-181b-5p hsa-miR-181c-5p hsa-miR-181d-5p hsa-miR-183-5p
hsa-miR-185-5p hsa-miR-186-5p hsa-miR-18a-5p hsa-miR-191-5p hsa-miR-193b-3p hsa-miR-195-5p hsa-miR-196a-5p hsa-miR-199a-3p hsa-miR-199a-5p hsa-miR-199b-5p hsa-miR-200a-3p hsa-miR-203a-3p hsa-miR-21-5p hsa-miR-210-3p hsa-miR-216a-5p hsa-miR-217-5p hsa-miR-22-3p hsa-miR-221-3p hsa-miR-222-3p hsa-miR-223-3p hsa-miR-224-5p hsa-miR-23a-3p hsa-miR-23b-3p hsa-miR-26a-5p hsa-miR-29a-3p
hsa-miR-29b-3p hsa-miR-29c-3p hsa-miR-301a-3p hsa-miR-30c-1-3p hsa-miR-30d-5p hsa-miR-375-3p hsa-miR-409-3p hsa-miR-512-3p hsa-miR-519a-3p hsa-miR-519c-3p hsa-miR-519d-3p hsa-miR-520a-3p hsa-miR-520b-3p hsa-miR-520e-3p hsa-miR-657 hsa-miR-9-5p hsa-miR-93-5p
